Trachomatous Trichiasis
Rattus norvegicus, Rat Genome Database disease ontology annotations

A complication of a conjunctival and corneal infection by Chlamydia trachomatis, consisting of eyelashes abnormally turning inward and producing constant irritation caused by motion of the lids.

Identifier: DOID:9003611
Synonyms: TT
Parent terms: is a trachoma; is a Trichiasis
Evidence codes: ISO sequence orthology

Genes annotated directly (1):
- Col1a1 (collagen type I alpha 1 chain): ISO PMID:20375326
